Gene set: ILF2
Species: Homo sapiens
Database: Enrichr library BioPlex 2017
Set type: proteins that physically interact with the named protein or belong to its complex
Resource: http://bioplex.hms.harvard.edu/

Genes (34):
GLYR1, H2AX, PRKRA, IMP4, HNRNPR, LARP1, ILF3, PUM2, RBMXL1, RRP8, PRMT6, TARBP2, PUM3, IGF2BP3, ZCCHC3, STAU2, BRIX1, RPL26L1, HNRNPC, NOP2, UPF1, FAM120A, DDX31, CDC40, RALY,
MOV10, DHX30, ZFR, STRBP, ISY1, GTPBP4, CENPV, ELAVL2, KNOP1
